endosome organization
Saccharomyces cerevisiae S288C, Gene Ontology annotations

A process that is carried out at the cellular level which results in the assembly, arrangement of constituent parts, or disassembly of endosomes.

Identifier: GO:0007032
Synonyms: endosome organisation
Parent terms: is a vesicle organization; part of endomembrane system organization
Child terms with annotated genes: multivesicular body organization (6); endosomal lumen acidification (16); intralumenal vesicle formation (7)
Aspect: biological process
Evidence codes: IBA biological aspect of ancestor; IMP mutant phenotype; NAS non-traceable author statement

Genes annotated directly (9):
- CNL1 (Cnl1p): involved in, IMP PMID:23547030; NAS PMID:23547030; IBA
- PEP5 (tethering complex subunit PEP5): involved in, IBA
- SNN1 (Snn1p): involved in, IMP PMID:23547030; NAS PMID:23547030
- BLS1 (Bls1p): involved in, IMP PMID:23547030; NAS PMID:23547030
- BLI1 (Bli1p): involved in, IMP PMID:23547030; NAS PMID:23547030
- LSB6 (1-phosphatidylinositol 4-kinase LSB6): involved in, IBA
- VAB2 (Vab2p): involved in, IMP PMID:23547030; NAS PMID:23547030
- PEP3 (tethering complex subunit PEP3): involved in, IBA
- KXD1 (Kxd1p): involved in, IMP PMID:23547030; NAS PMID:23547030; IBA

Complexes and other annotated entities (1):
- BLOC-1 complex: involved in, NAS PMID:23547030

Further genes annotated to more specific terms (28):
- VMA11 (H(+)-transporting V0 sector ATPase subunit c')
- STV1 (H(+)-transporting V0 sector ATPase subunit a)
- VMA7 (H(+)-transporting V1 sector ATPase subunit F)
- VMA6 (H(+)-transporting V0 sector ATPase subunit d)
- VMA13 (H(+)-transporting V1 sector ATPase subunit H)
- ATG15 (triglyceride lipase ATG15)
- VMA3 (H(+)-transporting V0 sector ATPase subunit c)
- VPS4 (AAA family ATPase VPS4)
- VMA9 (H(+)-transporting V0 sector ATPase subunit e)
- BRO1 (Bro1p)
- VMA16 (H(+)-transporting V0 sector ATPase subunit c'')
- VMA4 (H(+)-transporting V1 sector ATPase subunit E)
- VOA1 (Voa1p)
- ANY1 (Any1p)
- DID4 (ESCRT-III subunit protein DID4)
- VMA1 (H(+)-transporting V1 sector ATPase subunit A)
- DOA4 (ubiquitin-specific protease DOA4)
- VPS20 (ESCRT-III subunit protein VPS20)
- VMA10 (H(+)-transporting V1 sector ATPase subunit G)
- YPR170W-B (uncharacterized protein)
- VPS13 (membrane morphogenesis protein VPS13)
- VMA2 (H(+)-transporting V1 sector ATPase subunit B)
- SNF7 (ESCRT-III subunit protein SNF7)
- VMA8 (H(+)-transporting V1 sector ATPase subunit D)
- YPT52 (Rab family GTPase YPT52)
- VPS21 (Rab family GTPase VPS21)
- VPS24 (ESCRT-III subunit protein VPS24)
- VMA5 (H(+)-transporting V1 sector ATPase subunit C)
